Set: PRDM13 human tf ARCHS4 coexpression
Species: Homo sapiens
Database: Enrichr library ARCHS4 TFs Coexp
Set type: genes whose expression correlates most with the named gene across public RNA-seq samples
Resource: http://amp.pharm.mssm.edu/archs4

Genes (299):
AC090958.5, AC103563.4, ADGRV1, AEN, ALX1, ALYREF, ATAD3A, ATAD3B, ATF4, ATP5PDP3, AURKAIP1, AURKB, B3GNT6, BCOR, BOC, BOP1, BRD2, BYSL, C1QBP, CCDC22, CCDC86, CCT3, CCT4, CDC25A, CDC27P3,
CDKN2A, CDT1, CEBPG, CENPV, CENPW, CHAF1A, CHCHD10, CICP13, CKB, CLPP, COCH, COPS7B, CSNK1E, CTAG1A, CTAG1B, CTB-47B8.5, CTD-2244C20.1, CTD-2302E22.1, CTD-3092A11.3, CTD-3145H4.1, CTU1, CTU2, CYP2AB1P, DCLRE1B, DCXR,
DDX54, DHFR, DHX30, DHX37, DIPK1B, DPH2, DUS1L, DUX4L9, E2F1, E2F3, EBNA1BP2, EEF2, EIF3G, EIF3KP1, EMC9, EMD, ESPL1, EXO1, FAM238A, FDPSP2, FOXC1, GAB4, GADD45GIP1, GATD3, GEMIN4,
GHRHR, GINS3, GJC2, GPR32, GPS1, GRWD1, H2AB3, H2AC25, H2AX, HASPIN, HCFC1, HES4, HMX1, HNRNPL, HNRNPUL1, HOXA11, HOXA5, HOXB2, HOXB6, HOXB9, HOXC4, HOXC9, HOXD10, HOXD11, HOXD13,
HS3ST3A1, ICMT, IGHV3-62, ILF3, INO80E, IPO4, IRAK1, IRF2BP1, IRS4, ISG20L2, ISL2, JMJD4, KCTD15, KHSRP, KHSRPP1, KIF18B, KLF16, KLHL15, KRT18P40, KRT8P41, LBX1, LINC02693, LMNB2, LRP3, LRRC14,
LRRC52, LSM4, MAZ, MBD3, MCAT, MCM2, MCM7, MDC1, METTL26, MNX1, MRPL12, MRPL23, MRPL28, MRPL4, MRPS12, MRPS2, MRPS34, MTA1, MTFP1, MYBBP1A, MYBL2, MZT2B, NAA10, NABP2, NAT14,
NCLN, NDUFS6, NETO2, NKX2-4, NKX2-5, NLE1, NME2, NOP14, NPHP4, NT5C3B, NTHL1, NUDT7, NUDT8, NUP133, NUP153, OTOP3, PARD6A, PARP1, PDCD2, PDCD5, PDXP, PES1, PGAM5, PHB1, PHB1P3,
PKMYT1, PKN3, PMAIP1, PMS2P11, POLRMT, POP7, PPAN, PPP5C, PRELID1, PRPF19, PRR22, PSMD8, PTBP1, PTBP1P, PUSL1, PWP2, RAC3, RBM42, RNF40, RNPS1, RP11-1212A22.7, RP11-163O19.8, RP11-256G5.1, RP11-309L24.6, RP11-356C4.6,
RP11-382H24.2, RP11-728K20.1, RP6-24A23.6, RPL12P39, RPL18, RPL27, RPL29, RPL36A, RPL4, RPL7A, RPL8, RPRM, RPS10, RPS15, RPS16, RPS17, RPS19BP1, RPS2, RPS20P31, RPS2P55, RPS4X, RPS7, RPS7P13, RPS8, RRP1,
RRP1B, SAC3D1, SAMD11, SAPCD2, SCML1, SCO2, SDE2, SENP3, SESN2, SETD1A, SETP21, SF3A1, SF3A2, SF3B5, SFTA3, SGTA, SHMT2, SIVA1, SLC1A5, SLC25A10, SLC35G6, SLC9A3P3, SMC1A, SNRPA, SNRPB,
SRM, SSNA1, SSXP10, STRN4, STUB1, TCOF1, TFPT, THOP1, TICRR, TLX1, TLX3, TMEM132E, TMEM201, TOMM40, TRAP1, TRAV13-1, TRBJ1-6, TRBJ2-2, TRIM11, TRIM28, TRIP6, TRMT2A, TRMT61A, TROAP, TSSC4,
TUBAP1, U2AF2, UBA2, UBE2M, UBE2S, URB2, URM1, VAX2, WDR18, WDR5, WDR62, WDR64, XRCC3, YBX1, YRDC, ZMYND19, ZNF227, ZNF282, ZNF503, ZNF598, ZNF683, ZNF703, ZNF711, ZNF768
